PD007434
Homo sapiens, Probes & Drugs

Targets (5):
- PRSS1 (serine protease 1): biochemical pActivity 5.57
- PLG (plasminogen): biochemical pActivity 5.07
- NGFG: biochemical pActivity 4.85
- PLAU (plasminogen activator, urokinase): biochemical pActivity 6.2
- F2 (coagulation factor II, thrombin): biochemical pActivity 5.15
